Organism: Homo sapiens
Source: DGIdb

Targets (15):
- TUBB (tubulin beta class I): modulator; ChEMBL
- TUBA3C (tubulin alpha 3c): modulator; ChEMBL
- TUBB4A (tubulin beta 4A class IVa): modulator; ChEMBL
- TUBB1 (tubulin beta 1 class VI): modulator; ChEMBL
- TUBB4B (tubulin beta 4B class IVb): modulator; ChEMBL
- TUBA1B (tubulin alpha 1b): modulator; ChEMBL
- TUBB3 (tubulin beta 3 class III): modulator; ChEMBL
- TUBA3E (tubulin alpha 3e): modulator; ChEMBL
- TUBB6 (tubulin beta 6 class V): modulator; ChEMBL
- TUBB8 (tubulin beta 8 class VIII): modulator; ChEMBL
- TUBA4A (tubulin alpha 4a): modulator; ChEMBL
- TUBA1C (tubulin alpha 1c): modulator; ChEMBL
- TUBB2A (tubulin beta 2A class IIa): modulator; ChEMBL
- TUBB2B (tubulin beta 2B class IIb): modulator; ChEMBL
- TUBA1A (tubulin alpha 1a): modulator; ChEMBL

Compound: LAROTAXEL
